Organism: Homo sapiens
Source: Human Phenotype Ontology gene annotations

Genes with this phenotype in their diseases (16):
- CDC42BPB (CDC42 binding protein kinase beta): Chilton-Okur-Chung neurodevelopmental syndrome (OMIM:619841, 1/14)
- PEX7 (peroxisomal biogenesis factor 7): adult Refsum disease (OMIM:266500)
- EZH2 (enhancer of zeste 2 polycomb repressive complex 2 subunit): Weaver syndrome (OMIM:277590, 1/3)
- TCF4 (transcription factor 4): Pitt-Hopkins syndrome (OMIM:610954, 1/6)
- DCHS1 (dachsous cadherin-related 1): van Maldergem syndrome 1 (OMIM:601390)
- RSPRY1 (ring finger and SPRY domain containing 1): Progressive spondyloepimetaphyseal dysplasia-short stature-short fourth metatarsals-intellectual disability syndrome (ORPHA:457395, very frequent); progressive spondyloepimetaphyseal dysplasia-short stature-short fourth metatarsals-intellectual disability syndrome (OMIM:616723, 5/5)
- PIGS (phosphatidylinositol glycan anchor biosynthesis class S): glycosylphosphatidylinositol biosynthesis defect 18 (OMIM:618143, 2/4)
- PHYH (phytanoyl-CoA 2-hydroxylase): adult Refsum disease (OMIM:266500)
- HEPHL1 (hephaestin like 1): pili torti-developmental delay-neurological abnormalities syndrome (OMIM:261990, 1/1)
- ERI1 (exoribonuclease 1): Hoxha-Aliu syndrome (OMIM:620662, 1/1)
- LZTFL1 (leucine zipper transcription factor like 1): Bardet-Biedl syndrome 17 (OMIM:615994, 1/2)
- PRMT7 (protein arginine methyltransferase 7): Short stature-brachydactyly-obesity-global developmental delay syndrome (ORPHA:464288, very frequent)
- ZNF407 (zinc finger protein 407): short stature, impaired intellectual development, microcephaly, hypotonia, and ocular anomalies (OMIM:619557, 1/2)
- FAT4 (FAT atypical cadherin 4): van Maldergem syndrome 2 (OMIM:615546)
- HDAC4 (histone deacetylase 4): 2q37 microdeletion syndrome (OMIM:600430, 4/6)
- ITPR1 (inositol 1,4,5-trisphosphate receptor type 1): aniridia-cerebellar ataxia-intellectual disability syndrome (OMIM:206700, 1/1)

Phenotype: Short fourth metatarsal
Short fourth metatarsal bone.
Identifier: HP:0004689
Synonyms: Bilateral fourth metatarsal shortening; Short 4th long bone of foot; Short fourth metatarsus
Parent terms: is a Short metatarsal; is a Abnormality of the fourth metatarsal bone
